Structure: RMDVL
Species: Caenorhabditis elegans
Database: WormBase anatomy annotations
Description: Ring motor neuron/interneuron, many synapses
Identifier: WBbt:0005031
Parent terms: is a lateral ganglion left neuron; is a RMD; is a head neuron; is a embryonic cell

Genes expressed here (48):
- qui-1 (Protein qui-1)
- glr-4 (GLutamate Receptor family (AMPA)): WBPaper00004567; WBPaper00060815 | enriched, WBPaper00061340
- lad-2 (Ig-like domain-containing protein;Neuroglian): WBPaper00060815 | enriched, WBPaper00061340
- tax-6 (Serine/threonine-protein phosphatase 2B catalytic subunit): WBPaper00005148
- ceh-48 (One cut domain family member): WBPaper00060123 | enriched, WBPaper00061340
- rig-5 (Ig-like domain-containing protein): WBPaper00046353 | enriched, WBPaper00061651
- ace-3 (Carboxylic ester hydrolase): WBPaper00049020
- mgl-1 (G-protein coupled receptors family 3 profile domain-containing protein;putative metabotropic glutamate receptor mgl-1): WBPaper00032082; WBPaper00044605; WBPaper00052914; 1 more | enriched, WBPaper00061340; WBPaper00061651
- flp-7 (TPMQRSSMVRF-amide 2): uncertain, WBPaper00024197
- srr-3 (Gustatory receptor): WBPaper00053510
- nmr-1 (LITAF domain-containing protein): WBPaper00060815 | enriched, WBPaper00061340
- cam-1 (Tyrosine-protein kinase receptor cam-1): WBPaper00003851
- glr-1 (Glutamate receptor 1): WBPaper00002308; WBPaper00002309; WBPaper00060815 | enriched, WBPaper00061340; WBPaper00061651
- ceh-32 (Homeobox protein ceh-32): WBPaper00060123 | enriched, WBPaper00061340; WBPaper00061651
- mpz-1 (PDZ domain-containing protein): WBPaper00028370 | enriched, WBPaper00061340
- sax-3 (Protein sax-3): WBPaper00060815 | enriched, WBPaper00061340
- unc-17 (Vesicular acetylcholine transporter unc-17): WBPaper00049020 | enriched, WBPaper00061340
- acc-1 (Acetylcholine-gated chloride channel subunit acc-1;Ligand-gated ion channel 50): WBPaper00049020 | enriched, WBPaper00061340; WBPaper00061651
- vem-1 (Protein vem-1): WBPaper00024484
- rig-1 (neuRonal IGCAM): WBPaper00033047
- ser-1 (G-protein coupled receptors family 1 profile domain-containing protein): WBPaper00028370
- magi-1 (Guanylate kinase;Membrane-associated guanylate kinase, WW and PDZ domain-containing protein 2;PDZ domain-containing protein): WBPaper00032939
- grk-2 (G protein-coupled receptor kinase 2): WBPaper00053144
- pxf-1 (Rap guanine nucleotide exchange factor;Rap guanine nucleotide exchange factor 2): WBPaper00024891 | enriched, WBPaper00061340
- glr-2 (Glutamate receptor 2): WBPaper00004567; WBPaper00024385
- cho-1 (High-affinity choline transporter 1): WBPaper00049020; WBPaper00060815 | enriched, WBPaper00061340; WBPaper00061651
- zfh-2 (Zinc Finger and Homeobox;Zinc finger homeobox protein 4;Zinc finger protein): WBPaper00060123 | enriched, WBPaper00061340
- lgc-52 (Ligand-gated ion channel 50): WBPaper00061787 | enriched, WBPaper00061340; WBPaper00061651
- wrk-1 (Ig-like domain-containing protein): WBPaper00033047
- unc-46 (Lysosome-associated membrane glycoprotein 5): WBPaper00050266 | enriched, WBPaper00061651
- msi-1 (RNA-binding protein Musashi homolog 1): WBPaper00045009
- unc-42 (Homeobox protein unc-42): WBPaper00049020; WBPaper00060123; WBPaper00060815; 1 more | enriched, WBPaper00061340; WBPaper00061651
- lin-41 (Protein lin-41): WBPaper00061922
- aat-1 (Large neutral amino acids transporter small subunit 1): WBPaper00060013
- unc-7 (Innexin;Innexin unc-7): WBPaper00034741 | enriched, WBPaper00061340
- add-1 (Adducin-related protein 1;Class II aldolase/adducin N-terminal domain-containing protein): WBPaper00040733
- egl-4 (cGMP-dependent protein kinase;cGMP-dependent protein kinase egl-4): WBPaper00005621; WBPaper00005774
- src-1 (Tyrosine protein-kinase src-1): WBPaper00005681
- ceh-6 (Homeobox protein ceh-6): WBPaper00004617; WBPaper00060123 | enriched, WBPaper00061340; WBPaper00061651
- gpa-11 (Guanine nucleotide-binding protein alpha-11 subunit): uncertain, WBPaper00060815
- rig-6 (Contactin rig-6): WBPaper00033047
- dop-6 (G-protein coupled receptors family 1 profile domain-containing protein): WBPaper00050525; WBPaper00060815
- unc-36 (Voltage-dependent calcium channel unc-36): WBPaper00027747
- lgc-51 (Ligand-Gated ion Channel): WBPaper00061787 | enriched, WBPaper00061340
- oig-1 (Immunoglobulin domain-containing protein oig-1): uncertain, WBPaper00060815
- ace-4 (Carboxylic ester hydrolase): WBPaper00049020
- csk-1 (Serine-threonine/tyrosine-protein kinase catalytic domain-containing protein;Tyrosine-protein kinase csk-1): WBPaper00005681
- nkat-1 (Aminotransferase class I/classII large domain-containing protein): WBPaper00046333

Genes expressed here: WBPaper00060123 (14):
- ceh-100 (Homeobox domain-containing protein)
- ceh-21 (Homeobox protein ceh-21)
- ceh-30 (Homeobox protein ceh-30)
- ceh-38 (Homeobox protein ceh-38;One cut domain family member)
- ceh-39 (Homeobox protein ceh-39)
- ceh-41 (Homeobox domain-containing protein)
- ceh-44 (Homeobox protein cut-like ceh-44)
- ceh-58 (Homeobox domain-containing protein)
- ceh-74 (Homeobox domain-containing protein)
- ceh-82 (Homeobox domain-containing protein)
- ceh-88 (Homeobox domain-containing protein)
- ceh-89 (Homeodomain-only protein)
- nsy-7 (Transcription factor nsy-7)
- zag-1 (Zinc finger E-box-binding homeobox protein zag-1)

Genes expressed here: WBPaper00060815 (5):
acr-5 C15C8.4 ser-2 srv-32 unc-8

Genes expressed here: enriched, WBPaper00061340 (264):
sox-3, ser-5, lst-4, unc-75, pct-1, rab-3, C14A11.5, calf-1, dhrr-1, F57C7.4, tag-180, B0416.3, Y47D3A.34, rpy-1, T27A10.2, twk-40, nanp-1, far-1, rabi-1, gtnt-50, C25F9.15, ZK287.1, W01C8.5, nlp-56, F40G9.9,
ric-3, efn-2, C31H1.1, clip-1, acl-11, che-12, syg-2, zig-8, cls-3, acr-12, Y44A6D.6, twk-48, B0222.15, nssp-40, Y54G2A.26, ddr-1, F36H1.11, T16A9.5, flp-9, C29H12.6, cdh-8, npr-13, tbc-18, Y32H12A.6, fkh-10,
Y38H6A.5, his-35, nlp-64, shw-3, frm-3, col-175, rgs-6, sto-2, lgc-58, dhs-17, ZC443.3, marc-4, unc-38, K03A1.4, cdka-1, nca-2, max-1, F46B6.2, iglr-1, W05H12.1, lron-5, tmem-132, C24A3.2, nmr-2, gcy-28,
C15C8.5, ZC15.10, cank-26, F58H7.1, B0563.6, gar-2, madd-4, flp-6, gpr-158, kel-1, F36H1.3, mps-2, R04E5.7, glt-6, lec-3, nssp-56, sto-4, D1005.6, F21D12.3, lgc-54, asp-4, uev-1, C06G3.3, T16H12.2, pdfr-1,
bug-1, nape-2, ape-1, inpp-1, F32D8.15, cah-4, hil-7, flp-18, ptl-1, lin-2, casy-1, pgal-1, C03A3.1, acdh-6, rimb-1, unc-10, F58H1.5, nlp-9, B0198.2, nrsn-1, acc-4, F16F9.1, ser-6, lurp-1, T11F9.1,
Y18H1A.11, F55C12.4, sqst-4, ZC443.2, C31H5.5, unc-57, egl-36, egl-21, ric-19, hot-2, srv-31, sto-6, nssp-70, Y51F10.4, glb-6, jip-1, F55D10.4, M176.4, B0228.1, F41G3.5, glb-18, ZC84.7, rab-19, nep-21, F21D5.9,
F33G12.6, nrx-1, T01C1.4, idpp-6, grl-20, ceh-9, ZK1067.4, unc-18, acr-16, far-2, lron-13, Y54E10BL.3, Y73B6BL.270, F54E4.3, unc-1, lgc-39, unc-9, W02C12.2, set-11, cla-1, ptr-5, F21C10.3, F36H9.7, pghm-1, mfsd-6,
C16E9.2, stg-2, lim-4, Y97E10C.1, ZK742.6, sbt-1, stg-1, unc-14, K08C9.5, Y32H12A.7, nlg-1, ncs-2, nssp-84, nssp-60, T08B2.15, hot-8, C01G5.25, par-1, F31B12.4, K08E7.6, R07G3.8, sol-1, C27D6.1, pod-1, frpr-5,
nlp-15, fem-1, sol-2, C27B7.9, acr-2, F39B2.3, cnnm-3, acr-18, cfz-2, mab-20, F39E9.6, F09B9.5, dyc-1, K10C9.1, C23H3.9, marc-5, unc-104, nlf-1, K10C8.4, hot-5, unc-53, nssp-11, atln-2, K06A4.2, glb-33,
Y64G10A.7, fmi-1, sng-1, F57B7.2, F28E10.1, prmn-1, klp-4, unc-41, tbc-7, neto-1, ast-1, tppp-1, irk-1, jkk-1, tsp-20, T10B5.10, igcm-4, tre-3, goa-1, R12B2.8, ccdc-149, Y41E3.7, F56F10.2, unc-79, F46C5.4,
twk-35, cah-6, cpna-5, srlf-7, F47B10.8, nssp-51, Y50D4B.1, T25F10.3, nssp-33, ten-1, F55C10.5, jnk-1, F32B4.5, F22B5.4

Genes expressed here: enriched, WBPaper00061340; WBPaper00061651 (17):
odr-2, ZC443.4, glr-5, F30F8.1, nssp-58, lgc-47, AH9.6, tpan-1, ugt-50, tent-5, K09F6.13, Y6B3B.7, T10B5.4, nlp-21, R12G8.1, lgc-4, his-41

Genes expressed here: enriched, WBPaper00061651 (33):
aip-1, atp-1, atp-6, C50C3.5, ctc-1, ctc-2, ctc-3, CYTB, F44E5.4, F44E5.5, gpd-2, his-37, hsp-110, hsp-16.11, hsp-16.2, hsp-16.41, hsp-70, linc-11, MTCE.33, ND1, nssp-77, nssp-87, pab-2, pbo-1, pccb-1,
pdi-6, rgs-7, scp-1, spg-20, ubql-1, unc-80, Y41C4A.17, ZK622.5
